GO term: spliceosomal snRNP assembly
Species: Candida parapsilosis CDC317
Database: Gene Ontology annotations
Description: The aggregation, arrangement and bonding together of one or more snRNA and multiple protein components to form a ribonucleoprotein complex that is involved in formation of the spliceosome.
Identifier: GO:0000387
Parent terms: is a protein-RNA complex assembly; part of mRNA splicing, via spliceosome
Child terms with annotated genes: spliceosomal tri-snRNP complex assembly (1)
Aspect: biological process
Evidence codes: IEA electronic annotation

Genes annotated directly: acts upstream of or within, IEA (5):
- CPAR2_104700 (uncharacterized protein)
- CPAR2_211300 (mRNA splicing protein)
- CPAR2_501980 (mRNA splicing protein)
- CPAR2_602800 (uncharacterized protein)
- SMD3 (mRNA splicing protein)

Further genes annotated to more specific terms (1):
- CPAR2_104480 (U4/U6-U5 snRNP complex subunit)
